microRNA set: BGLAP
Species: Homo sapiens
Database: miEAA, miRTarBase mature

microRNAs (6):
hsa-let-7b-5p hsa-miR-125b-1-3p hsa-miR-135b-5p hsa-miR-146a-5p hsa-miR-192-5p hsa-miR-26b-5p
